# Xpc

Organism: Mus musculus
Source: miEAA, miRTarBase mature

microRNAs (2):
- mmu-miR-17-5p
- mmu-miR-223-3p
